Phenotype: decreased interleukin-17 secretion
Species: Mus musculus
Database: Mouse Genome Informatics, Mammalian Phenotype annotations of single-gene genotypes
Description: reduction in the production or release of a proinflammatory cytokine produced primarily by T-cells or their precursors
Identifier: MP:0008682
Synonyms: decreased IL-17 secretion; decreased IL17 secretion; reduced IL-17 secretion; reduced IL17 secretion
Parent terms: is a abnormal interleukin-17 secretion

Genes whose perturbation gives this phenotype (28):
- 1700016L21Rik (RIKEN cDNA 1700016L21 gene): 1700016L21Rik<Tg(Itgax-HBEGF/EGFP)57Lan>/0 PMID:23064362
- Batf (basic leucine zipper transcription factor, ATF-like): Batf<tm1.1Kmm>/Batf<tm1.1Kmm> PMID:19578362; Batf<tm1.1Ejt>/Batf<tm1.1Ejt> PMID:20421391
- Cd274 (CD274 antigen): Cd274<tm1Lpc>/Cd274<tm1Lpc> PMID:21061440
- Clec4n (C-type lectin domain family 4, member n): Clec4n<tm1Yiw>/Clec4n<tm1Yiw> PMID:20493731; Clec4n<tm1.2Mgne>/Clec4n<tm1.2Mgne> PMID:24343653
- Col10a1 (collagen, type X, alpha 1): Col10a1<tm1Ksec>/Col10a1<tm1Ksec> PMID:22692895
- Crtam (cytotoxic and regulatory T cell molecule): Crtam<tm1Achn>/Crtam<tm1Achn> PMID:18329370
- Il12b (interleukin 12b): Il12b<tm1Jm>/Il12b<tm1Jm> PMID:16688182
- Il17a (interleukin 17A): Il17a<tm1Cdon>/Il17a<tm1Cdon> PMID:18411338; Il17a/Il17f<tm1.1Impr>/Il17a/Il17f<tm1.1Impr> PMID:22770884
- Il17c (interleukin 17C): Il17c<tm1.1Cdon>/Il17c<tm1.1Cdon> PMID:21982598
- Il17f (interleukin 17F): Il17f<tm1Cdon>/Il17f<tm1Cdon> PMID:18411338; Il17f<tm1Awai>/Il17f<tm1Awai> PMID:19075395; Il17f<tm1Awai>/Il17f<+> PMID:19075395; 1 more
- Il17ra (interleukin 17 receptor A): Il17ra<tm1Koll>/Il17ra<tm1Koll> PMID:21982598
- Il17rb (interleukin 17 receptor B): Il17rb<tm1Tgi>/Il17rb<tm1Tgi> PMID:22346732
- Il1rl2 (interleukin 1 receptor-like 2): Il1rl2<tm1Hblu>/Il1rl2<tm1Hblu> PMID:23064362
- Il21r (interleukin 21 receptor): Il21r<tm1Wjl>/Il21r<tm1Wjl> PMID:17581537; Il21r<tm1Wjl>/Il21r<tm1Wjl> PMID:18779574; Il21r<tm1Day>/Il21r<tm1Day> PMID:17581588
- Il23a (interleukin 23, alpha subunit p19): Il23a<tm1Dnax>/Il23a<tm1Dnax> PMID:15657292; Il23a<tm1.1Thak>/Il23a<tm1.1Thak> PMID:17277169; Il23a<tm1Dnax>/Il23a<tm1Dnax> PMID:23064362
- Il6 (interleukin 6): Il6<tm1Kopf>/Il6<tm1Kopf> PMID:20083667
- Itgax (integrin alpha X): Itgax<tm1Bll>/Itgax<tm1Bll> PMID:17525267
- Ltbr (lymphotoxin B receptor): Ltbr<tm1Kpf>/Ltbr<tm1Kpf> PMID:21419662
- Map4k3 (mitogen-activated protein kinase kinase kinase kinase 3): Map4k3<Gt(RRO270)Byg>/Map4k3<Gt(RRO270)Byg> PMID:21983831
- Nfatc1 (nuclear factor of activated T cells, cytoplasmic, calcineurin dependent 1): Nfatc1<tm1.1Fbs>/Nfatc1<tm1.1Fbs> PMID:32986812
- Nfil3 (nuclear factor, interleukin 3, regulated): Nfil3<tm1.1Kubo>/Nfil3<tm1.1Kubo> PMID:22346732
- Nlrp10 (NLR family, pyrin domain containing 10): Nlrp10<tm1Seis>/Nlrp10<tm1Seis> PMID:22538615
- Prkcq (protein kinase C, theta): Prkcq<tm1Litt>/Prkcq<tm1Litt> PMID:16493044
- Rftn1 (raftlin lipid raft linker 1): Rftn1<tm1Ayos>/Rftn1<tm1Ayos> PMID:19414744
- Slfn8 (schlafen 8): Slfn8<tm1Aki>/Slfn8<tm1Aki> PMID:29528433
- Tarm1 (T cell-interacting, activating receptor on myeloid cells 1): Tarm1<tm1Yiw>/Tarm1<tm1Yiw> PMID:33397982
- Tcra-J (T cell receptor alpha, joining region): Tcra-J<tm1Tgi>/Tcra-J<tm1Tgi> PMID:22346732
- Tnfsf13 (tumor necrosis factor (ligand) superfamily, member 13): Tnfsf13<tm1Pod>/Tnfsf13<tm1Pod> PMID:19016524
